Relations of Homo sapiens ZNF212 in MSigDB transcription factor motif sets, through Pathway Commons

ZNF212 has its expression controlled by HSF1; HSF2; SP1.